positive regulation of long-chain fatty acid import across plasma membrane
Xenopus tropicalis, Gene Ontology annotations

Any process that increases the rate, frequency or extent of plasma membrane long-chain fatty acid transport. Plasma membrane long-chain fatty acid transport is the directed movement of long-chain fatty acids across the plasma membrane. A long-chain fatty acid has an aliphatic tail containing 13 to 22 carbons.

Identifier: GO:0010747
Synonyms: positive regulation of plasma membrane long-chain fatty acid transport
Parent terms: is a regulation of long-chain fatty acid import across plasma membrane; is a positive regulation of transmembrane transport; is a positive regulation of long-chain fatty acid import into cell
Regulates: positively regulates long-chain fatty acid import across plasma membrane
Aspect: biological process
Evidence codes: IBA biological aspect of ancestor

Genes annotated directly (1):
- acsl5 (acyl-CoA synthetase long chain family member 5): involved in, IBA
